# photoperiodism

Organism: Danio rerio
Source: Gene Ontology annotations
Aspect: biological process
Evidence codes: IDA direct assay; IEP expression pattern

Any process that results in a change in state or activity of an organism (in terms of movement, secretion, enzyme production, gene expression, etc.) as a result of detection of, or exposure to, a period of light or dark of a given length, measured relative to a particular duration known as the 'critical day length'. The critical day length varies between species.

Genes annotated directly (10):
- per2 (period circadian clock 2): acts upstream of or within, IEP PMID:11517315
- clockb (clock circadian regulator b): acts upstream of or within, IEP PMID:12354100
- per3 (period circadian clock 3): acts upstream of or within, IEP PMID:10894777; IEP PMID:11517315
- bmal1b (basic helix-loop-helix ARNT like 1b): acts upstream of or within, IEP PMID:12354100
- npas2 (neuronal PAS domain protein 2): acts upstream of or within, IEP PMID:12354100
- bmal2 (basic helix-loop-helix ARNT like 2): acts upstream of or within, IEP PMID:11517315; IEP PMID:12354100
- clocka (clock circadian regulator a): acts upstream of or within, IDA PMID:10716448; IEP PMID:11517315; IEP PMID:12354100
- per1a (period circadian clock 1a): acts upstream of or within, IEP PMID:11517315
- bmal1a (basic helix-loop-helix ARNT like 1a): acts upstream of or within, IEP PMID:11517315; IEP PMID:12354100
- opn1lw1 (opsin 1 (cone pigments), long-wave-sensitive, 1): acts upstream of or within, IDA PMID:18687681

Further genes annotated to more specific terms (4):
- cry3a (cryptochrome circadian regulator 3a)
- cry3b (cryptochrome circadian regulator 3b)
- fbxl3l (F-box and leucine-rich repeat protein 3, like)
- si:ch1073-390k14.1 (si:ch1073-390k14.1)

Identifier: GO:0009648
Synonyms: response to day length; response to night length; response to photoperiod
Parent terms: is a response to light stimulus
Child terms with annotated genes: entrainment of circadian clock by photoperiod (6)
